Gene list: Surgical Incision Wound (Morphologic Abnormality)
Species: Homo sapiens
Database: Harmonizome dataset DisGeNET Gene-Disease Associations
Link: https://www.disgenet.org/browser/0/1/0/C3543005
Set type: disease
Association: gene-disease associations curated from genetic association studies
Measurement: genetic association by data aggregation from genome-wide association and other genetic association studies

Genes (10):
- TNF (tumor necrosis factor)
- MTOR (mechanistic target of rapamycin kinase)
- ADORA2A (adenosine A2a receptor)
- DUSP6 (dual specificity phosphatase 6)
- TRPV4 (transient receptor potential cation channel subfamily V member 4)
- IL1B (interleukin 1 beta)
- TRPV1 (transient receptor potential cation channel subfamily V member 1)
- VWF (von Willebrand factor)
- IL6 (interleukin 6)
- TKTL1 (transketolase like 1)
